Starch and Sucrose Metabolism
Rattus norvegicus, PathWhiz, Enrichment Map gene sets

Identifier: PW088271
Note: members projected from human orthologs

Genes (11):
- Agl (amylo-alpha-1,6-glucosidase and 4-alpha-glucanotransferase)
- Amy1 (amylase alpha 1)
- Gaa (alpha glucosidase)
- Gpi (glucose-6-phosphate isomerase)
- Gusb (glucuronidase, beta)
- Gys1 (glycogen synthase 1)
- Pgm1 (phosphoglucomutase 1)
- Pgm2l1 (phosphoglucomutase 2-like 1)
- Pygl (glycogen phosphorylase L)
- Ugdh (UDP-glucose 6-dehydrogenase)
- Ugp2 (UDP-glucose pyrophosphorylase 2)
